# nuclear type mitochondrial complex I deficiency 7

Organism: Mus musculus
Source: Alliance of Genome Resources disease annotations
Evidence codes: IEA electronic annotation

A nuclear type mitochondrial complex I deficiency that has material basis in homozygous or compound heterozygous mutation in the NDUFV2 gene on chromosome 18p11.22.

Associated genes (1):
- Ndufv2 (NADH:ubiquinone oxidoreductase core subunit V2): implicated via orthology, IEA based on NDUFV2 (Hsa)

Identifier: DOID:0112092
Synonyms: MC1DN7; NDUFV2-RELATED CONDITION
Parent terms: is a autosomal recessive disease; is a nuclear type mitochondrial complex I deficiency
